Organism: Mus musculus
Source: CellMarker 2.0
Tissue: Lung
Condition: normal

Marker genes (5):
- Gzma (granzyme A): experiment (PMID 32531238)
- Il2rb (interleukin 2 receptor, beta chain): experiment (PMID 32531238)
- Klrb1c (killer cell lectin-like receptor subfamily B member 1C): reported as NK1.1; experiment (PMID 31829999, 33599610, 35302861)
- Ncr1 (natural cytotoxicity triggering receptor 1): experiment (PMID 32531238, 33599610)
- Nkg7 (natural killer cell group 7 sequence): experiment (PMID 33397719)

Cell type: Natural killer cell, Lung
Cell Ontology: CL:0000623
Papers: Soluble PD-L1 improved direct ARDS by reducing monocyte-derived macrophages. JCI insight 2019 (PMID 31829999) | Macrophage Subpopulation Dynamics Shift following Intravenous Infusion of Mesenchymal Stromal cell. Molecular therapy : the journal of the American Society of Gene Therapy 2020 (PMID 32531238) | Single-cell transcriptomic analysis reveals the immune landscape of lung in steroid-resistant asthma exacerbation. Proceedings of the National Academy of Sciences of the United States of America 2021 (PMID 33397719) | Short-term exposure to intermittent hypoxia leads to changes in gene expression seen in chronic pulmonary disease. eLife 2021 (PMID 33599610) | Allergic airway recall responses require IL-9 from resident memory CD4 + T cells. Science immunology 2022 (PMID 35302861)
